Organism: Homo sapiens
Source: Enrichr library Rummagene signatures
Set type: gene sets mined from supplementary tables of open-access papers
Resource: https://rummagene.com/

Labelled up (124):
- ACADL (acyl-CoA dehydrogenase long chain)
- ACHE (acetylcholinesterase (Yt blood group))
- ACKR3 (atypical chemokine receptor 3)
- ACSF2 (acyl-CoA synthetase family member 2)
- ACVR1 (activin A receptor type 1)
- ADAM8 (ADAM metallopeptidase domain 8)
- ADAMTS15 (ADAM metallopeptidase with thrombospondin type 1 motif 15)
- ANGPTL4 (angiopoietin like 4)
- APELA (apelin receptor early endogenous ligand)
- ARHGAP42 (Rho GTPase activating protein 42)
- ATP8A1 (ATPase phospholipid transporting 8A1)
- BAMBI (BMP and activin membrane bound inhibitor)
- BICD1 (BICD cargo adaptor 1)
- CA8 (carbonic anhydrase 8 (inactive))
- CABYR (calcium binding tyrosine phosphorylation regulated)
- CACNA2D2 (calcium voltage-gated channel auxiliary subunit alpha2delta 2)
- CAMK2N1 (calcium/calmodulin dependent protein kinase II inhibitor 1)
- CAPN13 (calpain 13)
- CBFA2T2 (CBFA2/RUNX1 partner transcriptional co-repressor 2)
- CCBE1 (collagen and calcium binding EGF domains 1)
- CNR1 (cannabinoid receptor 1)
- COL23A1 (collagen type XXIII alpha 1 chain)
- COLEC12 (collectin subfamily member 12)
- CPEB1 (cytoplasmic polyadenylation element binding protein 1)
- CRYM (crystallin mu)
- CXCL14 (C-X-C motif chemokine ligand 14)
- CXCR4 (C-X-C motif chemokine receptor 4)
- DAPK2 (death associated protein kinase 2)
- DDIT4 (DNA damage inducible transcript 4)
- DNMT3B (DNA methyltransferase 3 beta)
- DOCK11 (dedicator of cytokinesis 11)
- ELF3 (E74 like ETS transcription factor 3)
- ENO2 (enolase 2)
- EOMES (eomesodermin)
- ERMN (ermin)
- FAM43A (family with sequence similarity 43 member A)
- FGF8 (fibroblast growth factor 8)
- FIGNL2 (fidgetin like 2)
- FMN2 (formin 2)
- FOXA1 (forkhead box A1)
- FRY (FRY microtubule binding protein)
- GABRA3 (gamma-aminobutyric acid type A receptor subunit alpha3)
- GDF3 (growth differentiation factor 3)
- GLIPR2 (GLI pathogenesis related 2)
- GMPR (guanosine monophosphate reductase)
- GRHL1 (grainyhead like transcription factor 1)
- GSC (goosecoid homeobox)
- GSTA1 (glutathione S-transferase alpha 1)
- GSTA2 (glutathione S-transferase alpha 2)
- GSTA3 (glutathione S-transferase alpha 3)
- GSTA5 (glutathione S-transferase alpha 5)
- HDAC9 (histone deacetylase 9)
- HEY1 (hes related family bHLH transcription factor with YRPW motif 1)
- HLA-DQB1 (major histocompatibility complex, class II, DQ beta 1)
- HLA-DQB2 (major histocompatibility complex, class II, DQ beta 2)
- ID4 (inhibitor of DNA binding 4)
- IGF1 (insulin like growth factor 1)
- IRX1 (iroquois homeobox 1)
- KAT2B (lysine acetyltransferase 2B)
- LACTB (lactamase beta)
- LAMA4 (laminin subunit alpha 4)
- LBH (LBH regulator of Wnt signaling pathway)
- LMO3 (LIM domain only 3)
- LRRC38 (leucine rich repeat containing 38)
- MERTK (MER proto-oncogene, tyrosine kinase)
- MME (membrane metalloendopeptidase)
- MNDA (myeloid cell nuclear differentiation antigen)
- MSC (musculin)
- MUC4 (mucin 4, cell surface associated)
- MYB (MYB proto-oncogene, transcription factor)
- NACAD (NAC alpha domain containing)
- NECAB1 (N-terminal EF-hand calcium binding protein 1)
- NRCAM (neuronal cell adhesion molecule)
- NRXN1 (neurexin 1)
- PABIR3 (PABIR family member 3)
- PABPC5 (poly(A) binding protein cytoplasmic 5)
- PCDH7 (protocadherin 7)
- PCSK1N (proprotein convertase subtilisin/kexin type 1 inhibitor)
- PDPN (podoplanin)
- PEG10 (paternally expressed 10)
- PLCXD3 (phosphatidylinositol specific phospholipase C X domain containing 3)
- PLXNA4 (plexin A4)
- PRDM1 (PR/SET domain 1)
- PSMG4 (proteasome assembly chaperone 4)
- PSORS1C2 (psoriasis susceptibility 1 candidate 2)
- PTPRZ1 (protein tyrosine phosphatase receptor type Z1)
- PVR (PVR cell adhesion molecule)
- PYHIN1 (pyrin and HIN domain family member 1)
- RAB15 (RAB15, member RAS oncogene family)
- RAB3B (RAB3B, member RAS oncogene family)
- RALB (RAS like proto-oncogene B)
- RASD1 (ras related dexamethasone induced 1)
- RASSF2 (Ras association domain family member 2)
- RET (ret proto-oncogene)
- SGK1 (serum/glucocorticoid regulated kinase 1)
- SH3BP5 (SH3 domain binding protein 5)
- SHROOM4 (shroom family member 4)
- SLC16A10 (solute carrier family 16 member 10)
- SLC25A35 (solute carrier family 25 member 35)
- SLC4A8 (solute carrier family 4 member 8)
- SLC5A7 (solute carrier family 5 member 7)
- SOCS4 (suppressor of cytokine signaling 4)
- SOX21 (SRY-box transcription factor 21)
- SOX5 (SRY-box transcription factor 5)
- SPART (spartin)
- SPSB2 (splA/ryanodine receptor domain and SOCS box containing 2)
- SPX (spexin hormone)
- ST8SIA3 (ST8 alpha-N-acetyl-neuraminide alpha-2,8-sialyltransferase 3)
- SYNJ1 (synaptojanin 1)
- TAGLN3 (transgelin 3)
- TET2 (tet methylcytosine dioxygenase 2)
- TFAP2A (transcription factor AP-2 alpha)
- TMEM14A (transmembrane protein 14A)
- TMEM51 (transmembrane protein 51)
- TMEM64 (transmembrane protein 64)
- TNC (tenascin C)
- TNFRSF19 (TNF receptor superfamily member 19)
- TRIL (TLR4 interactor with leucine rich repeats)
- TRIM2 (tripartite motif containing 2)
- TRPC6 (transient receptor potential cation channel subfamily C member 6)
- TTLL7 (tubulin tyrosine ligase like 7)
- TUBA1A (tubulin alpha 1a)
- USP44 (ubiquitin specific peptidase 44)
- ZNF516 (zinc finger protein 516)

Gene list: PMC7612729-EMS143940-supplement-Supplementary Tables 1 7.xlsx-Supp Table 3-Up Target Genes
Study: PMC7612729
